Pathway: Nonsense Mediated Decay (NMD) independent of the Exon Junction Complex (EJC)
Species: Rattus norvegicus
Database: Reactome, Enrichment Map gene sets
Identifier: 10185779
Note: members projected from human orthologs

Genes (103):
Rps7, Rps17, Rpl37, Rps18, Ncbp2, LOC134480579, Rpl4, Rpl27a, LOC100910714, Rpl36a, Rps11, Rps15, Rps19, Ncbp1, Rpl12, Rpl17, Rpl10a, Rpl13a, Rpl22l1, Rpl30, Rps21, Rps6, Rpl28, Rpl3, Rpl6,
Rpl32, Fau, Rpl19, Rps3a, Rpl35al8, Rps4x-ps13, Rpl26, Rpl5, Rps12l8, Rps26-ps13, Etf1, Rpl3l, Rpl27al3, Ubbl1, Rpl27, Rpl14, Rps27l, Rpl34, Rpl7, Rps23, Rps29, Rps28, Rpl35, Rpl12l2, Rplp0,
Rps27, Rpsa, Rpl18a, Rps13, Rps2, Rpl31, Rpl15, Rps8, Rpl23, Rps20, Rpl24, Rpl18, LOC120093247, Rps16, Eif4g1, AABR07060610.1, Rpl36l3, LOC120097744, Rps10, Rpl29, AABR07029195.1, Rps4x, Rpl11, Rps5, Rps15a,
Rpl39, Rpl9l2, Upf1, Rpl36al1, Rplp2, Rps9, Rps25, Rpl12-ps2, Rpl8, Rps3, Rps24, Rpl9, Rps26, Rplp1, Rpl39l1, Rpl38, Gspt2, Rpl22, Rpl7a, Gspt1, Pabpc1, Rpl10l, Rps14, Rpl13, ENSRNOG00000068086,
Rpl10, Rpl23al1, Rps27a
